Organism: Canis lupus familiaris
Source: Gene Ontology annotations
Aspect: cellular component
Evidence codes: IBA biological aspect of ancestor; IEA electronic annotation; ISS sequence or structural similarity

Genes annotated directly (7):
- CYB5R3 (cytochrome b5 reductase 3): located in, ISS; IEA
- BCL2 (BCL2 apoptosis regulator): is active in, IBA; ISS | located in, IEA
- DAO (D-amino acid oxidase): colocalizes with, IEA
- MYOC (myocilin): located in, ISS; IEA
- PLD6 (phospholipase D family member 6): is active in, IBA | located in, IEA; ISS
- AGPAT4 (1-acylglycerol-3-phosphate O-acyltransferase 4): is active in, IBA; IEA | located in, IEA
- MAOA (monoamine oxidase A): located in, IEA; ISS

Genes annotated directly: is active in, IEA (7):
BNIP1, ACSL4, TSPO, PPTC7, ACACB, PLEC, TRAF3IP3

Genes annotated directly: located in, IEA (116):
- A0A8I3NLJ4
- A0A8I3PKJ5
- A0A8I3PMH8
- A0A8I3PVH6
- A0A8I3PX73
- A0A8I3QT53
- A0A8I3RPF5
- A0A8I3S5W1
- ABCB6 (ATP binding cassette subfamily B member 6)
- ACSL1 (acyl-CoA synthetase long chain family member 1)
- ACSL5 (acyl-CoA synthetase long chain family member 5)
- ACSL6 (acyl-CoA synthetase long chain family member 6)
- ANGEL1 (angel homolog 1)
- ARMC1 (armadillo repeat containing 1)
- ARMC10 (armadillo repeat containing 10)
- ARMC12 (armadillo repeat containing 12)
- ARMCX1 (armadillo repeat containing X-linked 1)
- ARMCX2 (armadillo repeat containing X-linked 2)
- ARMCX3 (armadillo repeat containing X-linked 3)
- ARMCX6 (armadillo repeat containing X-linked 6)
- ATF2 (activating transcription factor 2)
- BAK1 (BCL2 antagonist/killer 1)
- BAX (BCL2 associated X, apoptosis regulator)
- BCL2L1 (BCL2 like 1)
- BID (BH3 interacting domain death agonist)
- CCDC127 (coiled-coil domain containing 127)
- CHDH (choline dehydrogenase)
- CPT1A (carnitine palmitoyltransferase 1A)
- CPT1B (carnitine palmitoyltransferase 1B)
- DMPK (DM1 protein kinase)
- DNAJC11 (DnaJ heat shock protein family (Hsp40) member C11)
- DNM1L (dynamin 1 like)
- EXD2 (exonuclease 3'-5' domain containing 2)
- FIS1 (fission, mitochondrial 1)
- FOXO3 (forkhead box O3)
- GCK (glucokinase)
- GDAP1 (ganglioside induced differentiation associated protein 1)
- GK (glycerol kinase)
- GK2 (glycerol kinase 2)
- GPAM (glycerol-3-phosphate acyltransferase, mitochondrial)
- HADHB (hydroxyacyl-CoA dehydrogenase trifunctional multienzyme complex subunit beta)
- HK1 (hexokinase 1)
- HK2 (hexokinase 2)
- HK3 (hexokinase 3)
- HKDC1 (hexokinase domain containing 1)
- KMO (kynurenine 3-monooxygenase)
- LOC100855486 (mitochondrial import receptor subunit TOM22 homolog)
- LOC102151128 (nucleoside diphosphate kinase, mitochondrial-like)
- LOC119868890 (dynamin-1-like protein)
- LOC481043 (trifunctional enzyme subunit beta, mitochondrial-like)
- LPIN1 (lipin 1)
- LRRK2 (leucine rich repeat kinase 2)
- MAOB (monoamine oxidase B)
- MAPKAP1 (MAPK associated protein 1)
- MARCHF5 (membrane associated ring-CH-type finger 5)
- MAVS (mitochondrial antiviral signaling protein)
- MFF (mitochondrial fission factor)
- MGST1 (microsomal glutathione S-transferase 1)
- MGST3 (microsomal glutathione S-transferase 3)
- MIGA1 (mitoguardin 1)
- MIGA2 (mitoguardin 2)
- MIMS2
- MSTO1 (misato mitochondrial distribution and morphology regulator 1)
- MTCH1 (mitochondrial carrier 1)
- MTCH2 (mitochondrial carrier 2)
- MTFR1L (mitochondrial fission regulator 1 like)
- MTOR (mechanistic target of rapamycin kinase)
- MTX1 (metaxin 1)
- MTX2 (metaxin 2)
- MTX3 (metaxin 3)
- MUL1 (mitochondrial E3 ubiquitin protein ligase 1)
- MYO19 (myosin XIX)
- NEU4 (neuraminidase 4)
- NLRX1 (NLR family member X1)
- NME4 (NME/NM23 nucleoside diphosphate kinase 4)
- PGAM5 (PGAM family member 5, mitochondrial serine/threonine protein phosphatase)
- PGRMC1 (progesterone receptor membrane component 1)
- PGRMC2 (progesterone receptor membrane component 2)
- PI4KB (phosphatidylinositol 4-kinase beta)
- PINK1 (PTEN induced kinase 1)
- PPP1R15A (protein phosphatase 1 regulatory subunit 15A)
- PTRH2 (peptidyl-tRNA hydrolase 2)
- QTRT1 (queuine tRNA-ribosyltransferase catalytic subunit 1)
- QTRT2 (queuine tRNA-ribosyltransferase accessory subunit 2)
- RAB32 (RAB32, member RAS oncogene family)
- RHOT1 (ras homolog family member T1)
- RMDN3 (regulator of microtubule dynamics 3)
- RPS6KB1 (ribosomal protein S6 kinase B1)
- RSAD2 (radical S-adenosyl methionine domain containing 2)
- RTN4IP1 (reticulon 4 interacting protein 1)
- SAMM50 (SAMM50 sorting and assembly machinery component)
- SARM1 (sterile alpha and TIR motif containing 1)
- SFXN2 (sideroflexin 2)
- SH3GLB1 (SH3 domain containing GRB2 like, endophilin B1)
- SLC25A46 (solute carrier family 25 member 46)
- SLC25A47 (solute carrier family 25 member 47)
- SLC44A2 (solute carrier family 44 member 2)
- SLC8A3 (solute carrier family 8 member A3)
- SOX10 (SRY-box transcription factor 10)
- SPATA19 (spermatogenesis associated 19)
- SPIRE1 (spire type actin nucleation factor 1)
- STAR (steroidogenic acute regulatory protein)
- STARD7 (StAR related lipid transfer domain containing 7)
- SYNJ2BP (synaptojanin 2 binding protein)
- TAFAZZIN (tafazzin, phospholipid-lysophospholipid transacylase)
- TOMM20
- TOMM20L
- TOMM22
- TOMM34
- TOMM40
- TOMM40L
- TOMM7
- USP30 (ubiquitin specific peptidase 30)
- VDAC1 (voltage dependent anion channel 1)
- VDAC2 (voltage dependent anion channel 2)
- WASF1 (WASP family member 1)

Genes annotated directly: is active in, IEA | located in, IEA (4):
DELE1, FBXL4, PRKN, ZNFX1

Genes annotated directly: is active in, IBA | located in, IEA (30):
A0A8I3MHY8, A0A8I3MXI0, A0A8I3NLF3, A0A8I3P6Z7, A0A8I3PX37, ATAD1, BCL2A1, BCL2L2, BNIP3, BNIP3L, BOK, CISD1, CISD2, CYB5B, FATE1, FUNDC1, LOC102152873, MCL1, MFN1, MFN2, MGARP, MIEF1, PDE2A, SPATA18, TOMM70,
TSPO2, VAT1, VDAC3, VPS13A, VPS13C

Further genes annotated to more specific terms (4):
A0A8I3NY98, A0A8I3PQT0, GRK2, TOMM6

GO term: mitochondrial outer membrane
The outer, i.e. cytoplasm-facing, lipid bilayer of the mitochondrial envelope.
Identifier: GO:0005741
Synonyms: mitochondrion outer membrane; outer mitochondrial membrane; outer mitochondrion membrane
Parent terms: is a mitochondrial membrane; is a organelle outer membrane
Child terms with annotated genes: cytoplasmic side of mitochondrial outer membrane (6); outer mitochondrial membrane protein complex (15)
